Organism: Homo sapiens
Source: Harmonizome dataset HMDB Metabolites of Enzymes
Set type: metabolite
Association: protein-metabolite associations by manual literature curation
Measurement: association by literature curation

Genes (30):
LPL, P4HB, PNPLA2, PLIN4, DGAT2, PNLIPRP2, PNLIPRP1, PLB1, MGLL, CPT1A, MOGAT1, CEL, CPT1B, PNPLA3, MTTP, MOGAT2, APOC2, DGAT1, LIPE, CPT2, PNLIP, LIPG, LIPF, LIPC, CES1,
MOGAT3, PNLIPRP3, GPAT3, LIPA, PNPLA4

Set: TG(18:0/20:4(5Z,8Z,11Z,14Z)/20:4(5Z,8Z,11Z,14Z))[iso3]
Link: http://www.hmdb.ca/metabolites/HMDB05413
